Disease: Codependency
Species: Homo sapiens
Database: DisGeNET, all sources
UMLS: C0086025
Class: Mental or Behavioral Dysfunction

Score below 0.1, mostly text-mined (20):
BCL2, MCL1, PDYN, AGT, FLVCR2, ERBB2, ESR1, FDPS, FES, HTR1A, HTR2B, PDGFRA, RPS6KA3, S100B, STAT6, TIA1, PDAP1, PABPC1, IPO11, PDGFC
